Relations of Homo sapiens CACNA1C in curated interaction databases, through Pathway Commons

CACNA1C interacts with ACTG1 (IntAct) [PMID 19562802]; ACTN1 (IntAct/BioGRID) [PMID 21653829]; ACTN2 (IntAct/BioGRID) [PMID 21653829]; ANKRD35 (IntAct/BioGRID) [PMID 21653829]; ARHGEF1 (IntAct) [PMID 19562802]; BIN1 (IntAct/DIP) [PMID 20169111]; BSG (IntAct/BioGRID) [PMID 21653829]; C18orf32 (IntAct/BioGRID) [PMID 21653829]; CABP1 (IntAct/DIP/BioGRID/HPRD) [PMID 15140941, 21134641]; CACNA2D4 (HPRD) [PMID 12181424]; CACNB1 (IntAct/DIP) [PMID 18535142]; CACNB2 (BIND/IntAct/DIP) [PMID 15141227, 18535142]; CACNB3 (IntAct/DIP/BioGRID/HPRD) [PMID 12181424, 15170217, 18535142]; CALM1 (BIND/IntAct/DIP/BioGRID) [PMID 14527397, 16299511, 16338416, 18535142, 19279214]; CALM2 (BIND/IntAct/DIP/BioGRID) [PMID 14527397, 15140941, 16299511, 16338416, 18535142, 19279214 and 1 more]; CALM3 (BIND/IntAct/DIP/BioGRID) [PMID 14527397, 16299511, 16338416, 18535142, 19279214]; CAND1 (IntAct/BioGRID) [PMID 21145461]; CMYA5 (IntAct) [PMID 19343720]; COPS5 (BioGRID) [PMID 16483597]; CRBN (BioGRID) [PMID 35190817]; CUL1 (IntAct/BioGRID) [PMID 21145461]; DERL1 (BioGRID) [PMID 21186355]; DNAJA3 (IntAct/BioGRID) [PMID 21653829]; EFEMP1 (IntAct/BioGRID) [PMID 21653829]; EIF5A (IntAct) [PMID 19562802].
CACNA1C interacts with ESR2 (BioGRID) [PMID 29509190]; FHL2 (IntAct/BioGRID) [PMID 21653829]; GNB1 (BIND/HPRD) [PMID 15953418]; HDAC4 (BioGRID) [PMID 21464227]; HNRNPL (BioGRID) [PMID 28611215]; HSPB2 (IntAct) [PMID 26465331]; HTRA1 (IntAct) [PMID 19562802]; IFT88 (IntAct/BioGRID) [PMID 21653829]; IKZF1 (BioGRID) [PMID 35583604]; IKZF3 (BioGRID) [PMID 35583604]; ITGB1 (IntAct) [PMID 19562802]; KCNB1 (BioGRID) [PMID 31663850]; KCNB2 (BioGRID) [PMID 31663850]; KCNE2 (BioGRID) [PMID 24681347]; LITAF (BioGRID) [PMID 31462068]; MDM2 (BioGRID) [PMID 31012223]; NUP133 (IntAct/BioGRID) [PMID 21653829]; PCBD1 (BioGRID) [PMID 11461190]; PICK1 (IntAct/BioGRID) [PMID 21653829]; PPM1A (HPRD) [PMID 15728831]; PRKACA (HPRD) [PMID 8612821]; RIC3 (IntAct/BioGRID) [PMID 21653829]; RIMS1 (HPRD) [PMID 11438519]; RYR2 (BioGRID/HPRD) [PMID 11576544]; SEPTIN6 (IntAct) [PMID 19562802].
CACNA1C interacts with SIRT1 (IntAct/BioGRID) [PMID 19343720]; SNAP25 (IntAct) [PMID 19562802]; SRI (BioGRID/HPRD) [PMID 9668070]; SRRT (IntAct/BioGRID) [PMID 21653829]; SVBP (IntAct) [PMID 19562802]; TACC3 (IntAct) [PMID 19562802]; TNIP2 (IntAct/BioGRID) [PMID 21653829]; TRIM13 (BioGRID) [PMID 21186355]; VCP (IntAct/BioGRID) [PMID 21186355, 21653829].
CACNA1C is in a complex with CACNB2 (IntAct) [PMID 14681455, 15111104, 16299511, 16382099].